Organism: Drosophila melanogaster
Source: Alliance of Genome Resources disease annotations
Evidence codes: IEA electronic annotation

Associated genes (1):
- CG42674 (uncharacterized protein): implicated via orthology, IEA based on PLEKHG5 (Hsa)

Disease: autosomal recessive distal hereditary motor neuronopathy 4
An autosomal recessive distal hereditary motor neuronopathy characterized by onset in early childhood of rapidly progressing proximal muscle weakness with an early involvement of foot and hand muscles that has material basis in homozygous or compound heterozygous mutation in PLEKHG5 on 1p36.31.
Identifier: DOID:0111213
Synonyms: autosomal recessive distal spinal muscular atrophy 4; autosomal recessive distal spinal muscular atrophy type 4; autosomal recessive lower motor neuron disease with childhood onset; distal hereditary motor neuropathy, autosomal recessive 4; distal spinal muscular atrophy type 4; DSMA4
Parent terms: is a autosomal recessive distal hereditary motor neuronopathy
